Organism: Mus musculus
Source: Enrichr library Allen Brain Atlas
Set type: genes expressed above or below the brain average in a brain structure
Resource: http://www.brain-map.org/

Up-regulated or higher (301):
Aamp, Abcc9, Adamts1, Adcyap1, Adra2a, Alk, Amhr2, Amigo2, Anapc4, Hap1, Aplp1, Arhgap36, Arhgdia, Arl10, Arl6, Asb4, Ascl1, Ascl2, Asl, Atoh1, Atp13a4, Baiap3, Bcam, Bex4, Blcap,
Bpifb1, Brd1, Bsx, C12ORF10, C16ORF52, C17ORF74, C1ORF146, C1ORF198, C22ORF23, C2ORF47, C4ORF33, C5ORF42, Calcr, Camsap1, Carmil3, Cartpt, Cbx5, Ccdc78, Ccdc82, Ccl24, Cd200, Cd8b1, Cd99l2, Cdc7, Cdh4,
Cdhr2, Cdk18, Cdk20, Cdkn2c, Chaf1a, Chrm5, Cish, Cldn12, Cmas, Col2a1, Colec11, Coq8b, Creb3l3, Crybg2, Csn2, Ctxn2, Cul7, Daxx, Dcxr, Ddx39a, Ddx39b, Ddx55, Des, Dlk1, Dnajb4,
Dner, Doc2b, Dock6, Donson, Dync2h1, Ece2, Ecel1, Epm2aip1, Erp29, Esr1, Esyt3, Ets2, Exoc7, Exosc7, Fah, FAM127C, Fam53a, Fbxo10, Fbxo17, Fezf1, Fgfr3, Fhl1, Fkbp6, Foxb1, Frmpd2,
Fxyd6, Gabrp, Gabrq, Gal, Galns, Galr1, Gask1a, Get1, Glo1, Gnai2, Golga5, Gpc4, Gpld1, Gpr101, Gpr149, Gpr35, Gpr50, Gpr62, Gps1, Gpx3, Gramd1a, Grb10, Gstz1, Gtf2h2, Gtf2i,
Gtf3c2, Ngb, Hc, Hcrt, Hdac7, Hdc, Hnrnpd, Hoxa10, Hspa13, Idh1, Igf2, Il17f, Il27ra, Isl1, Isl2, Itih3, KIAA0895, KIAA1024L, Kif17, Kmt5c, Krt34, Lars2, Lcn8, Ldoc1, Lgals2,
Lin28b, Lin9, LOC728392, Lrrc45, Ly96, Maged2, Magel2, Mapk15, Marco, Mbd6, Mboat7, Mcfd2, Mesd, Mknk1, Morn1, Mpo, Mrgpre, Mttp, N4bp1, Nags, Napepld, Ndn, Ndrg2, Nenf, Nfkb2,
Nipal4, Nit2, Nkain2, Nme3, Nmrk1, Nnat, Nol3, Nova1, Npy2r, Nr0b1, Nr5a1, Nsfl1c, Nubpl, Nucb2, Odad4, Or56a3, Ormdl3, Ostc, Otp, Oxt, Pak3, Pam, Pcca, Pcdh17, Pcsk1,
Pcsk1n, Pctp, Pcyox1, Pdia6, Peg10, Pfdn5, Pgap1, Pgrmc1, Phospho2, Pigl, Pitpnm1, Pkp3, Plagl1, Pmch, Pnma8b, Podxl2, Poldip3, Prmt2, Prpsap2, Qrfp, Rab27a, Rab27b, Ralb, Rasgrf2, Rcn1,
Rd3, Rhbdd2, Ring1, Ripk3, Rpl35a, Rpl3l, Rpn2, Rps12, Rps15, Rps25, Rps26, Rps7, Rtl5, S100pbp, Samsn1, Scg2, Sdc2, Selp, Sema4f, Setdb2, Sh3kbp1, Slc12a4, Slc16a10, Slc1a4, Slc25a15,
Slc6a11, Spcs2, Spint2, Spon2, Sptlc3, Ssr1, Ssr4, Stard3nl, Sypl2, Tac2, Tacr3, Tbc1d10c, Tent5a, Tfcp2, Tlr9, Tmbim6, Tmed10, Tmed4, Tmem145, Tmem176a, Tmem176b, Tmem183a, Tmx1, Top3a, Trhr,
Tro, Ttll8, Tubg2, Txndc5, Ube2q2, Uck2, Ucp1, UGT1A4, Usp11, Usp29, Vat1, Vat1l, Vps11, Wdr6, Wee2, Wfdc5, Wsb1, Xpc, Zbtb5, Zcchc12, Zdbf2, Zfr, Zhx1, Zmym3, Zmym5,
ZNF519

Down-regulated or lower (300):
Abhd6, Acbd5, Acox3, Actr6, Adcy1, Adcy10, Adgrg3, Adora1, Aifm1, Alg1, Aloxe3, Ankrd12, Arhgef11, Arhgef37, Arid5a, Asb11, Bag5, Bdkrb2, Bdp1, Bmpr1b, Bnip1, Brsk2, Bzw2, C16ORF46, C1ORF64,
C3ORF18, C4ORF22, C9ORF9, Camk1d, Capn1, Cblb, Ccdc126, Ccdc13, Ccdc87, Ccdc91, CCL3L3, Ccna1, Ccne1, Cd207, Cep295, Cerk, Cfap53, Cfl1, Cfl2, Chlsn, Cklf, Cldn14, Cntn4, Col4a6, Cops9,
Cpap, Cpeb3, Crybg3, Cstf1, Ctnna2, Ddx25, Ddx49, Depdc1b, Dhx16, Dhx38, Diaph1, Dlgap3, Dppa2, Drc11, Dusp12, Dync2i1, Edem3, Eef1akmt2, Epc1, Epha2, Ephx4, Erbin, Erich1, Exoc2, Exoc4,
Fam171a2, Fam72a, Far2, Fbxl15, Fbxo33, Fbxw7, Foxk1, Fstl1, Gab2, Gab3, Gatad2a, Gfod1, Gimap1-gimap5, Glcci1, Glt1d1, Gnal, Gpatch1, Gpbar1, Gpkow, Gpr151, Gpr18, Gramd2a, Gspt1, Gtsf1l, Gucy1a2,
Gxylt2, H3c8, Hif1an, Hira, Hkdc1, Hps4, Ift46, Il17a, Il1rapl2, Il36g, Ints5, Ints6, Isg20l2, Itga9, Kcnk1, Kcnk6, Kcnmb2, Kcns2, Kctd6, Khdc4, KIAA2018, Kif1c, Kif27, Kif9, Klf12,
Kpna2, Krt12, Krt35, Krt79, Lats2, Lbr, Lgi2, LOC100652824, LOC101928991, Lrch4, Lrp4, Lrrc8b, Lrriq3, Lrrtm3, Lsm14b, Lsr, Bap1, Man1c1, Mc2r, Mchr1, Mecr, Mfap3l, Mfrp, Mix23, Mllt10,
Mob4, Mre11a, Mrpl3, Mtg1, Mtnr1b, Mtrf1l, Mxd1, Mycbp, Myf5, Mylpf, Myo5c, Ncapd2, Ncapd3, Ncbp1, Nedd1, Neurod4, Nfatc4, Nhlrc1, Nol10, Nploc4, Nudt12, Nudt22, Nup85, Oca2, Or51d1,
Osm, Otc, Pabir2, Pacsin3, Pals2, Patj, Pccb, Pcdha6, Pcdhb6, Pcgf3, Pdcd10, Peds1, Pex10, Pgp, Pigb, Pigm, Pigo, Pih1d1, Plekhg5, Pno1, Poldip2, Polg, Poll, Polrmt, Pop7,
Ppargc1b, Ppm1h, Ppp1r3d, Prkag1, Prkd2, Prps2, Prrg2, Prrt3, Ptcd3, Ptpre, Ptpru, Rab11fip5, Rab33b, Rabep1, Rad52, Rapgef6, Rbak, Rbpj, Rgs7bp, Rhobtb1, S100a3, Saxo2, Scin, Sctr, Selenoi,
Sfmbt2, Sgcd, Sgms2, Skp2, Slc25a13, Slc25a40, SLC35E2B, Slc37a4, Slc38a9, Rft1, Slc5a6, Slc6a8, Snap23, Snip1, Snx17, Snx31, Soat1, Spata25, Spry3, Sspo, St3gal6, Star, Stk10, Sucnr1, Sun2,
Supv3l1, Taf3, Taf5l, Tbc1d9, Tbxa2r, Tcf12, Terf2, Tlcd3a, Tlk2, Tmed5, Tmed6, Tmem135, Tmem216, Tns4, Tpcn1, Tppp2, Trim16, Trim37, Trim8, Triml1, Trmt2b, Trp53inp2, Tsen54, Tspyl5, Ttc39b,
Ttc9, Twist1, Ube2g1, Ube2u, Ube3b, Unc50, Vps36, Vsig10, Vwa3b, Wasf2, Wrn, Zar1, Zbtb42, Zc3h12c, Zdhhc21, Zfand1, Zfp212, Zfp37, Zfp62, Zfp770, Zfp800, Zfp804a, Zkscan5, ZNF438, Zscan30

Gene set: intermediate stratum of PHyB-D
